# positive regulation of smooth muscle cell-matrix adhesion

Organism: Bos taurus
Source: Gene Ontology annotations
Aspect: biological process
Evidence codes: IEA electronic annotation

Any process that activates or increases the frequency, rate or extent of smooth muscle cell-matrix adhesion.

Genes annotated directly (1):
- EFEMP2 (EGF containing fibulin extracellular matrix protein 2): involved in, IEA

Identifier: GO:1905609
Synonyms: up regulation of smooth muscle cell-matrix adhesion; up-regulation of smooth muscle cell-matrix adhesion; upregulation of smooth muscle cell-matrix adhesion
Parent terms: is a positive regulation of cell-matrix adhesion; is a regulation of smooth muscle cell-matrix adhesion
Regulates: positively regulates smooth muscle cell-matrix adhesion
